42068
Homo sapiens, miEAA, NPInter mature

microRNAs (11):
hsa-miR-92a-1-5p, hsa-miR-132-3p, hsa-miR-3681-3p, hsa-miR-363-5p, hsa-miR-103a-2-5p, hsa-miR-25-3p, hsa-miR-92b-3p, hsa-miR-139-3p, hsa-miR-367-3p, hsa-miR-216a-3p, hsa-miR-450a-1-3p
